Organism: Homo sapiens
Source: ChEA3 tissue library, prostate
Content: genes co-expressed with the factor in samples of this tissue

Co-expressed genes (300):
ZW10, TRIM37, SET, IPO7, FBXO45, TAF5, CKAP5, EXOC5, ECT2, HAUS6, DCLRE1A, DDX21, API5, SLC38A1, RAD21, OPA1, RRM1, NOL11, INTS2, EPRS1, KIF11, MASTL, NUP205, CAPRIN1, DIAPH3,
SUPT16H, KIFBP, MCMBP, TSR1, TOPBP1, NUP160, NCAPG2, ARPP19, DLAT, ACTL6A, WDHD1, DDX50, CCT6A, POLR3F, UHMK1, PSMD12, CKAP2, UBR7, EIF2S1, AFG3L2, KPNB1, ATF1, DENR, RACGAP1, PRIM1,
GPAM, NUDT21, TWF1, BTBD1, CDCA2, LARP4, GMPS, ARHGAP11A, HNRNPK, UTP18, HNRNPF, RPAP3, ZNF770, ABRAXAS2, CDC23, ZBTB33, NCAPG, XPOT, SPDL1, B3GLCT, RRN3, RP11-564D11.3, DHX9, SUZ12, TIPIN,
BUB1B, DDIAS, MED1, WDR36, TRUB1, TFRC, RAD51AP1, ZBTB6, NEMP1, NIPA2, UBE3C, PLK4, CEP20, MAPRE1, PSMC2, DHX40, IPO5, KIF4A, DCK, TBK1, ARHGAP19, E2F8, UBE4A, RAD54B, FIGNL1,
SCML2, NUSAP1, SOCS4, OSBP, ATL3, GDI2, CCNT1, JADE3, CBX1, INCENP, ZNF367, DCUN1D5, NPM1, SSRP1, SRP54, FANCI, PTGES3, MIS12, STYX, RECQL, POGLUT2, IARS2, CCNE2, GPR180, GTPBP4,
PRELID3B, XPO4, MTNAP1, SMG8, DSCC1, AASDHPPT, UBE2G1, SRPK1, PHTF2, RMI1, CHEK1, EIF3A, FANCM, EXO1, MMGT1, KPNA2, SMC2, TTK, CEP55, FAF2, MAK16, RPA1, MCM10, LMNB1, COX10,
XPO7, RFC4, RBL1, KIF18A, SMIM13, TNPO3, ZFP1, KIF14, AGPAT5, ERCC6L, PBK, NETO2, MGME1, PPAT, CNOT7, POLE3, CUL5, ARCN1, HSPA13, NDC1, CBFB, NKRF, PIGW, ZNF146, TARS1,
CDC6, POLR2B, SMNDC1, MTMR6, RC3H2, CBX3, DBF4, NOLC1, FBXO5, C18orf54, IARS1, PCGF6, MINPP1, TFAM, RIMOC1, FEN1, SEPHS1, SKA3, MTFR1, SLC39A14, DNA2, CCT2, PDSS1, USP14, EIF1AX,
RB1, HSPA9, ZBTB14, HEATR1, CCT5, YES1, ANKIB1, CPSF2, TPX2, E2F7, PPP2R5E, EIF4G2, HNRNPM, BAG5, MELK, SKA2, GTF2A1, HTATSF1, XRCC6, MTPN, CCNA2, TMEM209, AFG2B, CDK2, NCAPD2,
CCDC47, GAS2L3, SMC1A, NEDD1, CCT8, GPN3, TIMELESS, SHCBP1, AHCTF1, TMPO, SMC4, NDC80, NAA50, SENP1, SPAG5, SLBP, KNL1, DHFR, BCCIP, RHOT1, IPO8, GART, PET117, RFC3, GNPNAT1,
CCDC43, NUP133, PTER, GABPA, SAXO6, NUDCD1, SRSF1, LRR1, RFXAP, YWHAG, TMX2, COPB1, COPS3, SUV39H2, TYMS, FBXW11, CCDC77, RRM2, SUPV3L1, DTL, SNW1, TRIM59, CAND1, UCHL5, USP1,
DARS2, C2orf69, CACYBP, RAD23B, FOXM1, HLTF, HSPD1, RANBP6, KNSTRN, HASPIN, EIF3J, PRRC1, ARMC1, CENPF, NLN, DHX33, CAAP1, TOMM70, CLP1, MIS18A, PHF6, DEK, TICRR, KIF24, C4orf46

Transcription factor: ZFP91 (ZFP91 zinc finger protein, atypical E3 ubiquitin ligase)
